Organism: Homo sapiens
Source: Enrichr library Rummagene signatures
Set type: gene sets mined from supplementary tables of open-access papers
Resource: https://rummagene.com/

Labelled up (67):
ADD3, ARHGEF2, ARMC8, ATM, BAX, BLMH, CCNL1, CHD9, CNOT8, CNTLN, CTSO, CTSZ, DEGS1, DENND4C, DET1, EPSTI1, FGFR1OP2, FKBP11, FKBP7, FN1, FUBP3, FUT8, FYRD1, GABBR1, GLUD1,
GLUD2, GPATCH2L, IKBIP, LOX, LPIN2, LRCH2, MAN2A1, MBTD1, METTL4, MYCBP2, N4BP2L2, NASP, NDNF, NFYB, NID1, NKTR, NREP, OSTC, PCM1, PELI1, PUM2, PURB, QKI, RAB3GAP2, RALB,
RASEF, RBBP4, RUFY3, SAMD4A, SCAF4, SDHC, SLC25A43, SLC30A5, SRSF7, STARD4, SULF2, TCF7L2, UBL3, VMP1, WASF3, WSB1, XRN2

Gene list: PMC3307061-onc2011301x21.xls-gene sets-Pece PKH Pos Vs Neg Up
Study: PMC3307061
